Organism: Mus musculus
Source: MSigDB 2026.2.Mm, Mammalian Phenotype Ontology

Members (67):
Ccdc7a, Slc6a4, Chrnb2, Npas2, Fosb, Cacna1b, Hoxb8, Hsd17b2, Fos, Nacc1, Il10, Hcrt, Ghrhr, Cadps2, Kcnc2, Il6, Maoa, Sik3, Clock, Tnfrsf1a, Hcrtr2, Hnmt, Map6, Mchr1, Prnp,
Ghrl, Ptchd1, Per1, Adcy3, Bmal1, Chrm3, Per3, Btbd9, Hprt1, Tph2, Meis1, Cacna1g, Tshr, Nos1, Tnf, Ebf2, St3gal4, Tfap2b, Gria2, Upf3b, Atp1a3, P2rx7, Dlgap3, Tnfrsf1b, Ube3a,
Kcnb2, Lep, Qrfp, Per2, Slc18a2, Gria3, Slc2a1, Echs1, Nalcn, Npsr1, Nos2, Mbnl2, Lta, Tmub1, Fah, Kcna2, Frrs1l

Gene set: MP_ABNORMAL_SLEEP_PATTERN
deviation from the normal wake/sleep cycle
Exact source: MP:0001501
